Organism: Homo sapiens
Source: Harmonizome dataset DisGeNET Gene-Disease Associations
Set type: disease
Association: gene-disease associations curated from genetic association studies
Measurement: genetic association by data aggregation from genome-wide association and other genetic association studies

Genes (277):
ABCA4, ABCB11, ABCB6, ABCC2, ABCD1, ABCD2, ABCD3, ABCD4, ABCG2, ABR, ACAA1, ACAA2, ACSBG1, ACSBG2, ACTB, ADH1B, ADH1C, ADH5, AFM, AHSA1, AIMP2, AKR1A1, AKR1B1, AKT1, AKT3,
ALB, ALDH2, ALOX15, AMN, ANXA2, APRT, AQP2, ARRB2, ATF4, ATG7, ATN1, AVP, BAX, BCAP31, BCHE, BCL2, BECN1, BRD2, C5, C5AR1, CASP1, CASP3, CASP8, CBS, CCL2,
CCL22, CCR2, CD14, CD19, CD1A, CD1B, CD1C, CD1D, CD34, CD44, CES1, CFTR, CHI3L1, CHIT1, CHMP2B, CHST3, CLOCK, CLTC, CNR1, COX8A, CRK, CSH1, CSH2, CTNNB1, CYP21A2,
CYP2B6, CYP2E1, CYP4F2, DCTN4, DEPTOR, DGAT2, DLAT, DMPK, DMRT1, DNASE1, EIF2AK3, EIF2B2, ELANE, ELOVL1, ENDOU, ERCC8, EXOSC6, FAS, FBL, FOXO3, FUT1, G6PD, GABPA, GADD45B, GGT1,
GGTLC1, GGTLC3, GJB1, GLB1, GLUL, GPT, GRAP2, GRHL2, GSK3B, GSTA1, GSTK1, GSTM1, GSTP1, GSTT1, GTF2A1L, GTF2H1, HADH, HADHB, HAMP, HFE, HIF1A, HLA-DRB1, HMGB1, HMOX1, HPGDS,
HSD11B1, HSD17B13, HSD17B4, HSPA5, HSPA9, HSPD1, HSPG2, IFNB1, IFNG, IGF1, IGH, IL10, IL12B, IL17A, IL17F, IL19, IL1A, IL1B, IL1RN, IL22, IL33, IL4, IL6, IRF3, KDR,
KHDRBS1, KRT18, L1CAM, LAMP1, LAMP2, LBP, LOC102723407, LOC102724197, LOC102724560, LOC102724971, LPIN1, LRP6, MAG, MAPK1, MAPK14, MAPK3, MAPK8, MBOAT7, MBP, MBTPS1, MFAP1, MOG, MSTN, MTOR, MYD88,
NAMPT, NAT2, NCAN, NFE2L2, NOL3, NOX4, NR1H4, NR1I3, NR5A1, NTF3, NUP62, NVL, PCNA, PCSK7, PCSK9, PDE4A, PEX1, PEX13, PEX26, PEX6, PHYH, PIK3CA, PIK3CB, PIK3CD, PIK3CG,
PIPOX, PIWIL2, PLIN3, PMP22, PNPLA3, POLDIP2, POMC, POTEF, POU5F1, PPARA, PPARD, PPARG, PPID, PPIF, PRKAA1, PRKAA2, PRKAB1, PRSS1, RASGRF2, RBM45, RHEB, RNF19A, ROS1, S100A10, S100A4,
SCAP, SERPINE1, SGCA, SIRT1, SIRT6, SLC11A2, SLC27A2, SLC27A5, SLC40A1, SLC4A1, SLC6A8, SLCO6A1, SNCA, SNX10, SOCS3, SOD2, SPHK2, SPINK1, SPP1, SQSTM1, SRSF4, ST14, ST8SIA4, STAT3, STIM1,
STON1, STON1-GTF2A1L, TAC1, TCF4, TCF7L2, TET1, TFRC, TGFB1, TJP1, TLR2, TLR3, TLR4, TM6SF2, TNF, TPO, TREX1, TRPV1, TTR, UBE2I, UCHL1, UCP2, UGT1A1, VDR, VLDLR, WASF1,
XBP1, ZEB2

Set: Adrenoleukodystrophy
A leukodystrophy that disrupts the breakdown of very-long-chain fatty acids resulting in progressive brain damage, failure of the adrenal glands and eventually death. (Human Disease Ontology, DOID_10588)
Link: https://www.disgenet.org/browser/0/1/0/C0162309
